# hepatoblastoma

Organism: Danio rerio
Source: Alliance of Genome Resources disease annotations
Evidence codes: IEA electronic annotation

A malignant neoplasm occurring in young children, primarily in the liver, composed of tissue resembling embryonal or fetal hepatic epithelium, or mixed epithelial and mesenchymal tissues. (Stedman, 25th ed)

Associated genes (22):
- apoa1a (apolipoprotein A1a): marker via orthology, IEA based on APOA1 (Hsa)
- apoa1b (apolipoprotein A1b): marker via orthology, IEA based on APOA1 (Hsa)
- axin2 (axin 2 (conductin, axil)): marker via orthology, IEA based on AXIN2 (Hsa)
- cdh1 (cadherin 1, type 1, E-cadherin (epithelial)): marker via orthology, IEA based on CDH1 (Hsa)
- cldn1 (claudin 1): marker via orthology, IEA based on CLDN1 (Hsa), Cldn1 (Rno)
- ctnnb1 (catenin beta 1): marker via orthology, IEA based on CTNNB1 (Hsa)
- ctnnb2 (catenin, beta 2): marker via orthology, IEA based on CTNNB1 (Hsa)
- dpep1 (dipeptidase 1): implicated via orthology, IEA based on DPEP1 (Hsa)
- dre-mir-21-1 (microRNA 21-1): marker via orthology, IEA based on MIR21 (Hsa)
- dre-mir-21-2 (microRNA 21-2): marker via orthology, IEA based on MIR21 (Hsa)
- fas (Fas cell surface death receptor): marker via orthology, IEA based on FAS (Hsa)
- gpc3 (glypican 3): marker via orthology, IEA based on GPC3 (Hsa)
- mki67 (marker of proliferation Ki-67): implicated via orthology, IEA based on MKI67 (Hsa)
- nap1l1 (nucleosome assembly protein 1-like 1): marker via orthology, IEA based on NAP1L1 (Hsa)
- sall1a (spalt-like transcription factor 1a): marker via orthology, IEA based on SALL1 (Hsa)
- sall1b (spalt-like transcription factor 1b): marker via orthology, IEA based on SALL1 (Hsa)
- sall4 (spalt-like transcription factor 4): marker via orthology, IEA based on SALL4 (Hsa)
- si:dkey-30c15.12 (si:dkey-30c15.12): marker via orthology, IEA based on CDH1 (Hsa)
- smo (smoothened, frizzled class receptor): marker via orthology, IEA based on SMO (Hsa)
- spop (speckle type BTB/POZ protein): marker via orthology, IEA based on SPOP (Hsa)
- zfhx3a (zinc finger homeobox 3a): marker via orthology, IEA based on ZFHX3 (Hsa)
- zfhx3b (zinc finger homeobox 3b): marker via orthology, IEA based on ZFHX3 (Hsa)

Identifier: DOID:687
Synonyms: HBL; hepatoblastomas
Parent terms: is a liver cancer; is a Complex and Mixed Neoplasms
